Set: Neuralgia
Species: Homo sapiens
Database: Enrichr library DisGeNET
Set type: genes associated with a disease
Resource: https://www.disgenet.org

Genes (99):
GGTA1P, CCL2, CXCR5, PLCB3, P2RX7, APP, PRKCG, POLG, SLC12A5, TRPV1, NTRK1, HCN1, HSPG2, TACR1, MIR93, SLC1A2, MDH2, CNR2, WNT5A, ATAT1, SOD1, CXCR4, HLA-B, TRPV4, WAS,
CMKLR1, OPRM1, GRIN2B, P2RY12, TRPA1, THBS4, GDNF, SLC6A9, GAL, MRGPRD, MIR134, POMC, GAD2, SCN9A, GFRA2, CX3CR1, LPAR1, TLR4, GRM5, CCL3, SLC6A5, TAT, ITIH4, BDNF, P2RX3,
CCR2, DRD2, GRM2, SCN10A, AAVS1, HGF, MALAT1, TRPM8, GCH1, HMGB1, NOX4, CNR1, LPA, LGALS1, GLA, P2RX4, SIGMAR1, COMT, CXCL13, HTR2C, MPZ, IL4, GFRA1, NPBWR1, ARTN,
KCNA3, RARRES2, MIR186, IL10, KCNA2, TNF, TAC1, MCF2L2, GAD1, MGAT1, MMP14, DPYSL2, CYP17A1, NT5C2, PRKG1, IL2, CACNA2D1, CX3CL1, AGER, ACP3, ZSCAN20, MIR150, PRX, SCN11A
